# lung carcinoma

Organism: Caenorhabditis elegans
Source: Alliance of Genome Resources disease annotations
Further genes annotated only to more specific terms: 320
Evidence codes: IEA electronic annotation

A lung cancer that has material basis in abnormally proliferating cells derives from epithelial cells and is located in the lungs and has symptom cough and has symptom chest discomfort or pain and has symptom weight loss and has symptom hemoptysis.

Associated genes (17):
- tba-2 (Tubulin alpha-2 chain): implicated via orthology, IEA based on TUB3 (Sce)
- ced-2 (Cell death abnormality protein 2;SH3 domain-containing protein): marker via orthology, IEA based on CRKL (Hsa)
- tba-9 (Tubulin alpha chain): implicated via orthology, IEA based on TUB3 (Sce)
- tba-7 (Tubulin alpha chain): implicated via orthology, IEA based on TUB3 (Sce)
- mlh-1 (DNA mismatch repair protein S5 domain-containing protein): implicated via orthology, IEA based on Mlh1 (Rno)
- mec-12 (Detyrosinated tubulin alpha-3 chain): implicated via orthology, IEA based on TUB3 (Sce)
- tba-4 (Tubulin alpha chain): implicated via orthology, IEA based on TUB3 (Sce)
- hmp-2 (Armadillo/beta-catenin-like repeat protein;Beta-catenin-like protein hmp-2): implicated via orthology, IEA based on Ctnnb1 (Rno)
- pha-4 (Defective pharyngeal development protein 4): implicated via orthology, IEA based on FOXA1 (Hsa)
- cyp-44A1 (putative cytochrome P450 CYP44): implicated via orthology, IEA based on CYP24A1 (Hsa)
- rga-8 (Rho-GAP domain-containing protein): marker via orthology, IEA based on ARHGAP44 (Hsa)
- mek-1 (Dual specificity mitogen-activated protein kinase kinase mek-1): implicated via orthology, IEA based on MAP2K7 (Hsa)
- unc-38 (Acetylcholine receptor subunit alpha-type unc-38): implicated via orthology, IEA based on CHRNA3 (Hsa)
- tba-8 (Tubulin alpha-8 chain): implicated via orthology, IEA based on TUB3 (Sce)
- acn-1 (Inactive angiotensin-converting enzyme-related protein): marker via orthology, IEA based on ACE (Hsa)
- ercc-1 (ERCC1-like central domain-containing protein): implicated via orthology, IEA based on Ercc1 (Rno)
- tba-1 (Tubulin alpha chain): implicated via orthology, IEA based on TUB3 (Sce)

Identifier: DOID:3905
Synonyms: carcinoma of lung
Parent terms: is a lung cancer; is a carcinoma
Child terms with annotated genes: lung pleomorphic carcinoma (5); lung non-small cell carcinoma (314); lung small cell carcinoma (38); asbestos-related lung carcinoma (3)
